microRNA set: GO0043560 insulin receptor substrate binding
Species: Homo sapiens
Database: miEAA, miRWalk GO mature

microRNAs (61):
hsa-let-7a-5p hsa-let-7d-5p hsa-let-7e-5p hsa-miR-100-5p hsa-miR-107 hsa-miR-122-5p hsa-miR-1226-3p hsa-miR-124-3p hsa-miR-130b-5p hsa-miR-133b hsa-miR-135a-5p hsa-miR-138-5p hsa-miR-139-5p hsa-miR-145-5p hsa-miR-148b-3p hsa-miR-152-3p hsa-miR-16-5p hsa-miR-17-5p hsa-miR-181a-5p hsa-miR-181b-5p hsa-miR-182-5p hsa-miR-183-5p hsa-miR-192-5p hsa-miR-193b-3p hsa-miR-194-5p
hsa-miR-195-5p hsa-miR-196a-5p hsa-miR-197-3p hsa-miR-21-5p hsa-miR-215-5p hsa-miR-218-5p hsa-miR-221-3p hsa-miR-222-3p hsa-miR-223-3p hsa-miR-23a-3p hsa-miR-26b-5p hsa-miR-29a-3p hsa-miR-29b-3p hsa-miR-29c-3p hsa-miR-30a-5p hsa-miR-320a-3p hsa-miR-331-3p hsa-miR-335-5p hsa-miR-34a-5p hsa-miR-375-3p hsa-miR-376a-3p hsa-miR-376c-3p hsa-miR-378a-3p hsa-miR-383-5p hsa-miR-425-5p
hsa-miR-433-3p hsa-miR-484 hsa-miR-489-3p hsa-miR-497-5p hsa-miR-615-3p hsa-miR-7-5p hsa-miR-760 hsa-miR-92a-3p hsa-miR-92b-3p hsa-miR-93-5p hsa-miR-99a-5p
